Disease: Carpal bone hypoplasia
Species: Homo sapiens
Database: DisGeNET, all sources
UMLS: C1863749
Class: Finding

Score 0.1 to 0.3 (10):
- COMP (cartilage oligomeric matrix protein)
- KIF22 (kinesin family member 22)
- ALDH18A1 (aldehyde dehydrogenase 18 family member A1)
- EIF2AK3 (eukaryotic translation initiation factor 2 alpha kinase 3)
- EXOC6B (exocyst complex component 6B)
- NANS (N-acetylneuraminate synthase)
- DYM (dymeclin)
- SALL4 (spalt like transcription factor 4)
- TRPV4 (transient receptor potential cation channel subfamily V member 4)
- GNPTAB (N-acetylglucosamine-1-phosphate transferase subunits alpha and beta)
